P00032 Insulin IGF pathway mitogen activated protein kinase kinase MAP kinase cascade
Mus musculus, miEAA, miRWalk Pathways mature

microRNAs (26):
- mmu-miR-145a-5p
- mmu-miR-324-3p
- mmu-miR-124-3p
- mmu-miR-155-5p
- mmu-miR-297a-5p
- mmu-miR-24-3p
- mmu-miR-340-5p
- mmu-miR-125b-5p
- mmu-miR-26a-5p
- mmu-miR-122-5p
- mmu-miR-758-3p
- mmu-miR-34b-5p
- mmu-miR-9-5p
- mmu-miR-425-5p
- mmu-miR-181a-5p
- mmu-miR-143-3p
- mmu-miR-133a-3p
- mmu-miR-1a-3p
- mmu-let-7b-5p
- mmu-miR-136-5p
- mmu-miR-223-3p
- mmu-miR-362-5p
- mmu-miR-17-5p
- mmu-miR-7b-5p
- mmu-miR-15a-5p
- mmu-miR-30e-5p
